Phenotype: rhodopsin metabolic process
Species: Danio rerio
Database: ZFIN single-gene phenotypes, by affected structure or process
Description: The chemical reactions and pathways involving rhodopsin, a brilliant purplish-red, light-sensitive visual pigment found in the rod cells of the retinas.
Identifier: GO:0046154
Synonyms: rhodopsin metabolism
Parent terms: is a protein metabolic process; is a eye pigment metabolic process
Aspect: biological process

Genes whose perturbation gives this phenotype (1):
- bbs4 (Bardet-Biedl syndrome 4): (disrupted) AB/EKW + MO1-bbs4 ZDB-PUB-120111-20
